Organism: Rattus norvegicus
Source: Gene Ontology annotations
Aspect: molecular function
Evidence codes: IBA biological aspect of ancestor; IEA electronic annotation; IPI physical interaction; ISO sequence orthology

Genes annotated directly (5):
- Cdt1 (chromatin licensing and DNA replication factor 1): enables, IBA
- Fancd2 (FA complementation group D2): enables, IBA; ISO
- Hnrnpa2b1 (heterogeneous nuclear ribonucleoprotein A2/B1): enables, IPI with Tert (part of positive regulation of telomere maintenance via telomere lengthening) PMID:23184978
- Ncoa2 (nuclear receptor coactivator 2): enables, IPI with Polb PMID:11734998
- Rtel1 (regulator of telomere elongation helicase 1): enables, IBA; IEA; ISO

Genes annotated directly: enables, ISO (11):
- Pold2
- Ptges3 (prostaglandin E synthase 3)
- Nhej1 (nonhomologous end-joining factor 1)
- Terc (telomerase RNA component)
- Rad51 (RAD51 recombinase)
- Hmgb1 (high mobility group box 1)
- Nabp2 (nucleic acid binding protein 2)
- Cdk2ap1 (cyclin-dependent kinase 2 associated protein 1)
- Hsp90ab1 (heat shock protein 90 alpha family class B member 1)
- Smarca4 (SWI/SNF related BAF chromatin remodeling complex subunit ATPase 4)
- Acd (ACD, shelterin complex subunit and telomerase recruitment factor)

Genes annotated directly: enables, IEA; ISO (8):
Lonp1 Paxx Hsp90aa1 Smg6 Pcna Fanci Polg2 Nat10

GO term: DNA polymerase binding
Binding to a DNA polymerase.
Identifier: GO:0070182
Parent terms: is a enzyme binding
